Organism: Mus musculus
Source: PathWhiz, Enrichment Map gene sets
Note: members projected from human orthologs

Genes (11):
Hk2, Amy2a5, Ugt2b1, Ugp2, Agl, Gusb, Ugdh, Pgm2l1, Gck, Pygl, Gpi1

Pathway: Starch and Sucrose Metabolism
Identifier: PW088364
